cell junction organization
Gallus gallus, Gene Ontology annotations

A process that is carried out at the cellular level which results in the assembly, arrangement of constituent parts, or disassembly of a cell junction. A cell junction is a specialized region of connection between two cells or between a cell and the extracellular matrix.

Identifier: GO:0034330
Synonyms: cell junction assembly and maintenance; cell junction organisation
Parent terms: is a cellular component organization
Child terms with annotated genes: cell junction assembly (138); cell junction maintenance (37); cell-cell junction organization (83); synapse organization (187); cell-substrate junction organization (19); cell junction disassembly (4)
Aspect: biological process
Evidence codes: IEA electronic annotation

Genes annotated directly (2):
- AFDN (afadin, adherens junction formation factor): involved in, IEA
- MYO9A (myosin IXA): involved in, IEA

Further genes annotated to more specific terms (279):
DLGAP4, MDGA1, CDH17, GABRG1, ERBB3, DLG2, APP, NLGN3, MYH10, PDZRN3, FLRT3, NRXN1, SEZ6L, MAP2K1, SPARCL1, A0A8V0YKL7, OPHN1, PRKCA, SEZ6, ANK3, A0A8V0X654, ERBB4, A0A8V0ZNK1, A0A1L1RJB9, PLXNA1,
LGI2, PPFIBP1, LIMS1, CBLN3, ELFN2, TBCD, DLG1, CAPZA1, CDH9, GJC3, PRICKLE1, DIXDC1, LRFN5, PLXNA4, GPHN, A0A8V0X3V8, SEMA3E, NRXN3, THY1, TJP1, CDHR5, LOC107054133, SNCG, GJA5, ELFN1,
EPHB3, SDK2, A0A8V0ZX27, JAM3, PEAK1, CDHR1, TENM1, XKR8, MPDZ, CDH1, NEDD4, SRCIN1, ZNF365, CD9, LMX1A, NLGN1, C1QA, CLDN5, PATJ, JUP, CNTN6, GABRA6, ACTG1L, TGFB3, EPHB1,
SORT1, KIRREL3, OCLN, PTPRD, SLITRK5, C1QTNF3, TLN1, RIMS1, RIMS3, MPP7, ZDHHC2, SDK1, PTPRS, DRP2, DSCAM, FERMT2, NLGN4, CSMD2, TRPV4, POF1B, CBLN2, PCDH17, SHANK3, AJM1, COL17A1,
ECT2, VSIG10, SPTBN2, MARVELD2, CSF1R, PKP3, CTNNB1, FGF13, SLC1A1, PRKCI, TJP2, PAK2, HAPLN4, NTNG1, CDH3, CDH7, FILIP1, NEDD4L, SPTB, KIFC2, TGFBR2, CDH10, LRP4, CNTNAP1, KIRREL1,
EGFLAM, LOC414835, LIMS2, TENM2, PTPRO, ROBO1, A0A8V0Z6U3, TJP3, FBXO45, LNX1, PTK7, THSD1, CNTN2, RCC2, GABRA4, C1orf106, ERC1, DLG3, RHOC, FLCN, NBEA, RAF1, LAMA5, GPC4, CHRD,
CSK, EPHB2, LHFPL4, PECAM1, C1QL1, NEFH, CDH8, HMCN1, PIP5K1A, CDH12, CTBP2, CDH20, RAP1B, PLEKHA7, WASF2, CNKSR2, BCR, GRHL2, GABRA5, ZDHHC12, PPFIA2, DSP, PALLD, GABRA3, ZNF703,
C1QL3, RAPSN, AGRN, A0A8V0ZTF3, VCL, RAB7L1, PLXNA2, MICALL2, GABRA1, PTPRK, PICK1, LGMN, DSCAML1, NEFL, NCAM1, UTRN, SYBU, LOC107050955, PSEN1, LOC107056280, WHRN, CDH22, INSYN1, DLGAP3, GABRG2,
WHAMM, ADGRL3, PPFIBP2, WASF3, IL1RAP, ERC2, RELN, CADM1, TLN2, ITGA3, PKP2, CLDN19, PALM, PLXNB2, CBLN1, CDH2, GABRB3, SRC, SRGAP2, DOK7, CDC42, DLG5, KY, MUSK, GABRE,
PFN2, BSN, FN1, C1QL2, EFNA5, CDH15, ADAM10, DBN1, SNCB, CDH4, PLXNB3, CD2AP, GRID2, CDH5, ACTB, LAMC1, SH3BP1, LRRK2, FBF1, SLITRK1, CDH11, TGFB2, MARVELD3, EPHA4, ACTG1,
FARP1, CDH6, RIMS4, CNTN4, PLXND1, PCLO, VMP1, LOC121106448, EFHC2, SLC39A9, CLDN11, DNAJA3, DSG2, PKP1, CDH19, CAP1, PPFIA1, PPFIA4, SHANK2, SYN2, CDH13, ARHGAP39, DBNL, RIMS2, CORO2B,
DVL1, CTTN, LRRC4C, ACTN2
